microRNA set: Carcinoma lung non-small-cell
Species: Homo sapiens
Database: miEAA, MNDR precursor

microRNAs (412):
hsa-mir-532, hsa-mir-433, hsa-mir-659, hsa-mir-593, hsa-mir-486-1, hsa-mir-711, hsa-mir-450b, hsa-mir-498, hsa-mir-377, hsa-mir-500a, hsa-mir-211, hsa-mir-27b, hsa-mir-32, hsa-mir-195, hsa-mir-539, hsa-mir-497, hsa-mir-455, hsa-mir-375, hsa-mir-29b-2, hsa-mir-517a, hsa-mir-198, hsa-mir-101-2, hsa-mir-298, hsa-mir-378g, hsa-mir-630,
hsa-mir-494, hsa-mir-378a, hsa-mir-1273c, hsa-mir-625, hsa-mir-545, hsa-mir-140, hsa-mir-1293, hsa-mir-1915, hsa-mir-147b, hsa-mir-4257, hsa-mir-610, hsa-mir-449a, hsa-mir-1271, hsa-mir-647, hsa-mir-139, hsa-mir-663b, hsa-mir-217, hsa-mir-98, hsa-let-7a-3, hsa-mir-1297, hsa-mir-1908, hsa-mir-342, hsa-mir-372, hsa-mir-758, hsa-mir-378h,
hsa-mir-33b, hsa-mir-490, hsa-mir-1827, hsa-mir-7-2, hsa-mir-1224, hsa-mir-148a, hsa-mir-518b, hsa-mir-520h, hsa-mir-181b-1, hsa-mir-200b, hsa-mir-602, hsa-mir-196b, hsa-mir-34c, hsa-mir-29b-1, hsa-mir-591, hsa-mir-22, hsa-mir-513b, hsa-mir-575, hsa-mir-652, hsa-mir-374a, hsa-mir-1260b, hsa-mir-200c, hsa-mir-544b, hsa-mir-488, hsa-mir-629,
hsa-mir-671, hsa-mir-149, hsa-mir-718, hsa-mir-506, hsa-mir-96, hsa-mir-15a, hsa-mir-518c, hsa-mir-557, hsa-mir-574, hsa-mir-301a, hsa-mir-582, hsa-mir-492, hsa-mir-1-1, hsa-mir-137, hsa-mir-614, hsa-mir-1260a, hsa-mir-337, hsa-mir-519b, hsa-mir-325, hsa-mir-551a, hsa-mir-429, hsa-mir-489, hsa-mir-99a, hsa-mir-93, hsa-mir-617,
hsa-mir-1305, hsa-mir-885, hsa-mir-136, hsa-mir-184, hsa-mir-192, hsa-mir-125b-2, hsa-mir-1471, hsa-mir-20b, hsa-mir-767, hsa-mir-449c, hsa-mir-544a, hsa-mir-138-1, hsa-mir-552, hsa-mir-16-1, hsa-mir-657, hsa-mir-34b, hsa-mir-208a, hsa-mir-151b, hsa-mir-346, hsa-mir-646, hsa-mir-154, hsa-mir-487a, hsa-mir-299, hsa-mir-190a, hsa-mir-1234,
hsa-mir-3186, hsa-mir-143, hsa-mir-411, hsa-mir-323b, hsa-mir-146a, hsa-mir-517c, hsa-mir-27a, hsa-mir-628, hsa-mir-26b, hsa-mir-200a, hsa-mir-642b, hsa-mir-365b, hsa-mir-3151, hsa-mir-370, hsa-mir-345, hsa-mir-519d, hsa-mir-144, hsa-mir-130a, hsa-mir-501, hsa-mir-17, hsa-mir-874, hsa-mir-518f, hsa-mir-138-2, hsa-mir-511, hsa-mir-1229,
hsa-mir-642a, hsa-mir-21, hsa-mir-548c, hsa-mir-206, hsa-mir-222, hsa-mir-542, hsa-mir-196a-1, hsa-mir-483, hsa-mir-523, hsa-mir-107, hsa-mir-296, hsa-mir-15b, hsa-mir-3196, hsa-mir-326, hsa-mir-183, hsa-mir-520b, hsa-mir-208b, hsa-mir-30d, hsa-mir-19a, hsa-mir-526b, hsa-mir-507, hsa-mir-155, hsa-mir-124-1, hsa-mir-122, hsa-mir-148b,
hsa-mir-637, hsa-mir-1301, hsa-mir-199a-2, hsa-mir-133a-1, hsa-let-7g, hsa-mir-1286, hsa-mir-1228, hsa-mir-938, hsa-mir-1322, hsa-mir-9-3, hsa-mir-30e, hsa-mir-744, hsa-mir-3148, hsa-mir-181d, hsa-mir-520d, hsa-mir-432, hsa-mir-633, hsa-mir-145, hsa-mir-648, hsa-mir-152, hsa-mir-410, hsa-mir-423, hsa-mir-320a, hsa-mir-451a, hsa-mir-1236,
hsa-mir-302b, hsa-mir-571, hsa-mir-223, hsa-mir-1-2, hsa-mir-215, hsa-mir-2110, hsa-mir-567, hsa-mir-100, hsa-mir-182, hsa-mir-619, hsa-mir-129-1, hsa-mir-135b, hsa-mir-216b, hsa-mir-216a, hsa-mir-624, hsa-mir-448, hsa-mir-603, hsa-mir-218-2, hsa-mir-25, hsa-mir-495, hsa-mir-369, hsa-mir-338, hsa-mir-186, hsa-mir-193b, hsa-mir-224,
hsa-mir-520g, hsa-mir-520f, hsa-mir-124-2, hsa-mir-1323, hsa-mir-10b, hsa-mir-769, hsa-mir-331, hsa-mir-600, hsa-mir-193a, hsa-mir-339, hsa-mir-454, hsa-let-7a-1, hsa-mir-146b, hsa-mir-1238, hsa-mir-1303, hsa-mir-1296, hsa-mir-1258, hsa-mir-205, hsa-mir-491, hsa-mir-328, hsa-mir-505, hsa-mir-320e, hsa-mir-409, hsa-mir-126, hsa-mir-4782,
hsa-mir-95, hsa-mir-363, hsa-mir-151a, hsa-mir-524, hsa-mir-1202, hsa-mir-3940, hsa-mir-518e, hsa-mir-302f, hsa-mir-194-1, hsa-mir-23a, hsa-mir-485, hsa-mir-942, hsa-mir-203a, hsa-mir-101-1, hsa-let-7a-2, hsa-mir-668, hsa-mir-596, hsa-mir-132, hsa-mir-34a, hsa-mir-379, hsa-mir-142, hsa-mir-383, hsa-mir-658, hsa-mir-519e, hsa-mir-873,
hsa-mir-569, hsa-mir-608, hsa-mir-297, hsa-mir-503, hsa-mir-335, hsa-mir-1231, hsa-mir-28, hsa-mir-1909, hsa-mir-199b, hsa-mir-376c, hsa-mir-1299, hsa-mir-766, hsa-mir-615, hsa-mir-373, hsa-mir-330, hsa-mir-9-1, hsa-mir-141, hsa-mir-2355, hsa-mir-378i, hsa-mir-99b, hsa-mir-527, hsa-mir-675, hsa-let-7d, hsa-mir-18b, hsa-mir-30b,
hsa-let-7i, hsa-mir-632, hsa-mir-199a-1, hsa-mir-522, hsa-mir-431, hsa-mir-188, hsa-mir-150, hsa-mir-1180, hsa-mir-2861, hsa-mir-502, hsa-mir-564, hsa-let-7b, hsa-mir-621, hsa-mir-185, hsa-mir-378e, hsa-mir-493, hsa-mir-210, hsa-mir-181a-2, hsa-mir-548b, hsa-mir-30c-2, hsa-mir-1183, hsa-mir-583, hsa-mir-425, hsa-mir-221, hsa-mir-135a-2,
hsa-mir-124-3, hsa-mir-510, hsa-mir-4306, hsa-mir-1287, hsa-mir-135a-1, hsa-let-7e, hsa-mir-181c, hsa-mir-627, hsa-mir-204, hsa-mir-499a, hsa-mir-181b-2, hsa-mir-525, hsa-mir-378f, hsa-mir-16-2, hsa-let-7c, hsa-mir-422a, hsa-mir-595, hsa-mir-504, hsa-mir-134, hsa-mir-181a-1, hsa-mir-611, hsa-mir-365a, hsa-mir-302a, hsa-mir-361, hsa-mir-31,
hsa-mir-561, hsa-mir-654, hsa-mir-1227, hsa-mir-374b, hsa-mir-324, hsa-mir-508, hsa-mir-520c, hsa-mir-10a, hsa-mir-655, hsa-mir-1469, hsa-mir-29c, hsa-mir-302c, hsa-mir-662, hsa-mir-18a, hsa-mir-572, hsa-mir-376b, hsa-mir-449b, hsa-mir-4500, hsa-mir-520e, hsa-mir-214, hsa-mir-663a, hsa-mir-1246, hsa-mir-424, hsa-mir-452, hsa-mir-127,
hsa-mir-106a, hsa-mir-340, hsa-mir-519c, hsa-mir-7-1, hsa-mir-520a, hsa-mir-570, hsa-mir-1245a, hsa-mir-1290, hsa-mir-1266, hsa-mir-660, hsa-mir-191, hsa-mir-487b, hsa-mir-378b, hsa-mir-499b, hsa-mir-371a, hsa-mir-1181, hsa-mir-922, hsa-mir-513c, hsa-mir-30a, hsa-mir-197, hsa-mir-218-1, hsa-mir-125a, hsa-mir-212, hsa-mir-302d, hsa-mir-1245b,
hsa-mir-761, hsa-mir-500b, hsa-mir-708, hsa-mir-1249, hsa-mir-636, hsa-mir-125b-1, hsa-mir-1207, hsa-mir-323a, hsa-mir-378c, hsa-mir-29a, hsa-mir-7-3, hsa-mir-641
